Myotis velifer: curated Gene Ontology annotations
Source: UniProt-GOA
Evidence codes: ISS sequence or structural similarity

mitochondrial inner membrane (cellular component, GO:0005743)
- MT-CYB (Cytochrome b): located in, ISS
